GO term: procollagen-proline 4-dioxygenase activity
Species: Sus scrofa
Database: Gene Ontology annotations
Description: Catalysis of the reaction: procollagen L-proline + 2-oxoglutarate + O2 = procollagen trans-4-hydroxy-L-proline + succinate + CO2.
Identifier: GO:0004656
Synonyms: procollagen-proline,2-oxoglutarate-4-dioxygenase activity
Parent terms: is a procollagen-proline dioxygenase activity; is a peptidyl-proline 4-dioxygenase activity
Aspect: molecular function
Evidence codes: IBA biological aspect of ancestor; IEA electronic annotation

Genes annotated directly (4):
- P4HA1 (prolyl 4-hydroxylase subunit alpha 1): enables, IEA; IBA
- P4HA2 (prolyl 4-hydroxylase subunit alpha 2): enables, IEA; IBA
- P4HA3 (prolyl 4-hydroxylase subunit alpha 3): enables, IEA; IBA
- P4HB (prolyl 4-hydroxylase subunit beta): contributes to, IEA
